Relations of Homo sapiens OPTN in MSigDB transcription factor motif sets, through Pathway Commons

OPTN has its expression controlled by IRF7; RXRB; SP1; STAT1; STAT2.